# protein K48-linked deubiquitination

Organism: Sus scrofa
Source: Gene Ontology annotations
Aspect: biological process
Evidence codes: IEA electronic annotation; ISS sequence or structural similarity

A protein deubiquitination process in which a K48-linked ubiquitin chain, i.e. a polymer of ubiquitin formed by linkages between lysine residues at position 48 of the ubiquitin monomers, is removed from a protein.

Genes annotated directly (1):
- USP37 (ubiquitin specific peptidase 37): involved in, IEA; ISS

Genes annotated directly: involved in, IEA (18):
ATXN3, MINDY3, MINDY4, MINDY4B, OTUB2, OTUD4, OTUD5, OTUD7B, TNFAIP3, USP20, USP25, USP27X, USP33, USP34, USP5, USP8, VCPIP1, YOD1

Identifier: GO:0071108
Parent terms: is a protein deubiquitination
